ZNF35 (zinc finger protein 35)
Homo sapiens, ChEA3, Enrichr query co-occurrence library

Content: the 300 genes that most often appear with the factor in gene lists submitted for enrichment analysis

Co-occurring genes (299):
EGR1, NCOA3, BHLHE40, SERPINB8, FOS, CXCL10, HOOK2, DLEC1, AURKB, POLR1B, JUN, LRIG1, PCDHB16, ID1, RGS2, CCND1, PXDN, PLK2, MYC, ITM2C, ID3, OSER1, FANCA, DUSP6, HBEGF,
HOOK1, CITED2, CADPS2, FZD9, FEM1C, ATF3, POLR1G, DUSP12, GDF15, DDR2, DDIT4, DPYSL2, THBS1, RND3, CCN1, RHOB, COLEC11, EGR2, KLF6, CCN2, PRKCSH, SOCS2, BTG2, CELSR1, BAMBI,
KLF4, ID2, KLF2, POPDC1, IGFBP3, MEF2C, PHLDA1, VCAN, EFNA2, HHAT, PDPK1, SOX4, JUNB, POLR2D, GADD45A, TXNIP, MELTF, MEST, ETV5, TINAGL1, CDC25A, CTDSP2, HIF1A, CXCR4, CA2,
ADM, CEMIP2, CCL2, SPRY2, GNPDA1, CDKN1A, DUSP4, CHD6, JAG1, CNTN1, LGALSL, PTP4A3, SGK1, GADD45G, IER3, IFIT2, RRS1, VDR, CYP1B1, VSIG2, GTPBP4, TRAF3, FADS1, ENC1, BCL6,
ADAMTS1, TNFRSF12A, PRNP, PIGU, HMOX1, SMIM29, NFKBIA, CPA4, CADM1, PGF, GATD3, ZFP36, IRF1, SERPINE2, PBX1, CCND2, SMAD7, MEIS2, CHEK2, INSIG1, B3GNT2, RRM2, ANGPTL4, HSPH1, DPYSL3,
CSTB, TGFB2, NR4A2, HECA, NETO2, PMAIP1, NFIB, CEBPB, ABCA1, ASNS, EFNB2, TUBB2A, TCF7L2, RGS16, ARID5B, BMP2, ATP1B1, PRDM1, MAFF, TFRC, FLNB, FAT1, PBX3, ZFHX3, CKB,
HMGCS1, SPARC, MRPS7, PTGS2, MRPS12, UPP1, SQLE, SOCS3, SLC20A1, LOXL2, HSPB1, TUBB6, NFIA, LPAR1, SESN1, PSAT1, IRS1, PPIC, DUSP5, PLPPR3, CHAC1, S100A4, AKAP12, IDI1, SRCAP,
FSTL1, SLC25A21, RAB34, TNFAIP3, DDIT3, WNT5A, NDRG1, NR4A1, MRTFA, NUAK1, BCL3, SULF1, MDK, FOSB, PRSS23, LHFPL2, FOXC1, FERMT2, TRIB1, NREP, GNG11, PLAGL1, CEBPD, TGIF1, SLC2A1,
TENT5A, PFKFB3, TIPARP, TGFBR3, RHOBTB3, NR2F1, NES, SGK3, H1-2, GMNN, TSC22D1, GADD45B, ERRFI1, ETS2, SOX2, NOL6, NRP1, TIMP3, ARRDC3, TNFRSF21, COL5A2, ITGA6, PKN1, TCEAL1, KLF10,
SOAT2, EPAS1, CDH2, IFIT3, FN1, MAFB, IFRD1, DDAH1, GBP2, ICAM1, TSC22D3, GRB10, SOX11, CD83, TGFBI, SLC7A11, DMTF1, MKI67, BCL11A, GFPT2, SATB1, ZFP37, SEMA3C, LIMCH1, PLAUR,
PLAU, PLTP, CXXC1, IFITM3, ETS1, SLC38A1, ASPM, SPRY1, PIK3R3, MLF2, TIMP1, COL1A1, F2R, TFPI, TRIB3, SKIL, MARCKSL1, NFE2L3, GAS6, MT2A, DNPEP, SULF2, ZFHX4, PLPP3, AEN,
DAB2, FAM43A, EPHA4, PDGFC, IFI44, MTUS1, LONP1, C3, KLF9, MYO1B, OLFML3, TNC, HPGD, AHR, TUBB2B, NID2, SPRY4, IGFBP4, LAMC1, PLXDC2, PDE4B, SERPINH1, VEGFA, ZEB1
